Organism: Homo sapiens
Source: miEAA, miRPathDB Reactome mature

microRNAs (3):
- hsa-miR-125a-5p
- hsa-miR-193b-3p
- hsa-miR-205-5p

microRNA set: Condensation of Prometaphase Chromosomes
